# Actinic Cheilitis

Organism: Homo sapiens
Source: Harmonizome dataset DisGeNET Gene-Disease Associations
Set type: disease
Association: gene-disease associations curated from genetic association studies
Measurement: genetic association by data aggregation from genome-wide association and other genetic association studies

Genes (62):
ACAN ADRB2 ALDH1A1 AREG BCL2 BRAF BSG CALR CCND1 CD274 CD44 CNTN2 CR1 CTNNB1 CYP1A1 CYP2E1 DDR2 DSG2 EGFR FLT1 FOXP3 GPR55 GPT GRK5 GSTM1
GZMB HAT1 HDAC1 HDAC2 HLA-G HOXA10 HP IFITM1 IL13 IL1B IL6 KDR LIG4 MCAT MCPH1 MDM2 MGMT MTOR NANOG NDUFAB1 NES NGFR NPNT NPPB NR3C1
OCM PKP2 ROS1 SLC16A1 SOCS1 STAT1 THBS1 TLR4 TNF TP53 TXN WIF1

Link: https://www.disgenet.org/browser/0/1/0/C0267026
